seizures
Homo sapiens, Harmonizome dataset GAD Gene-Disease Associations

Seizures are an intermittent abnormality of the central nervous system due to a sudden, excessive, disorderly discharge of cerebral neurons and characterized clinically by some combination of disturbance of sensation, loss of consciousness, impairment of psychic function, or convulsive movements. The term epilepsy is used to describe chronic, recurrent seizures. (Human Phenotype Ontology, HP_0001250)

Set type: disease
Association: gene-disease associations curated from genetic association studies
Measurement: genetic association by data aggregation from genome-wide association and other genetic association studies

Genes (5):
- GABRA1 (gamma-aminobutyric acid type A receptor subunit alpha1)
- GRIN1 (glutamate ionotropic receptor NMDA type subunit 1)
- ABCB1 (ATP binding cassette subfamily B member 1)
- KCNJ10 (potassium inwardly rectifying channel subfamily J member 10)
- GABRG2 (gamma-aminobutyric acid type A receptor subunit gamma2)
